Organism: Macaca mulatta
Source: Gene Ontology annotations
Aspect: biological process
Evidence codes: IBA biological aspect of ancestor; IEA electronic annotation

Genes annotated directly (3):
- SUPV3L1 (Suv3 like RNA helicase): involved in, IEA
- C1QBP (complement C1q binding protein): involved in, IBA; IEA
- PNPT1 (polyribonucleotide nucleotidyltransferase 1): involved in, IEA

Further genes annotated to more specific terms (2):
- REXO2 (RNA exonuclease 2)
- PDE12 (phosphodiesterase 12)

GO term: mitochondrial RNA catabolic process
The chemical reactions and pathways resulting in the breakdown of RNA transcribed from the mitochondrial genome and occurring in the mitochondrion.
Identifier: GO:0000957
Parent terms: is a mitochondrial RNA metabolic process; is a RNA catabolic process
Child terms with annotated genes: mitochondrial mRNA catabolic process (3); mitochondrial RNA surveillance (2)
